snRNA binding (GO:0017069)
Mus musculus, miEAA, GO Annotations indirect mature

microRNAs (14):
- mmu-miR-344e-3p
- mmu-miR-1a-3p
- mmu-miR-874-3p
- mmu-miR-883a-5p
- mmu-miR-136-5p
- mmu-miR-377-3p
- mmu-miR-3473c
- mmu-miR-369-3p
- mmu-miR-374b-5p
- mmu-miR-22-3p
- mmu-miR-590-3p
- mmu-miR-344d-3p
- mmu-miR-410-3p
- mmu-miR-15a-5p
